Organism: Caenorhabditis elegans
Source: Alliance of Genome Resources disease annotations
Evidence codes: IEA electronic annotation

Associated genes (1):
- F39H2.3 (Aminomethyltransferase folate-binding domain-containing protein): implicated via orthology, IEA based on IBA57 (Hsa)

Disease: hereditary spastic paraplegia 74
A hereditary spastic paraplegia that has material basis in mutation in the IBA57 gene on chromosome 1q42.
Identifier: DOID:0110819
Synonyms: autosomal recessive spastic paraplegia 74; SPG74
Parent terms: is a autosomal recessive disease; is a hereditary spastic paraplegia
